Phenotype: normal rate of mitotic spindle elongation during anaphase B
Species: Schizosaccharomyces pombe
Database: PomBase single-locus phenotype annotations
Description: A cellular process phenotype observed in the vegetative growth phase of the life cycle in which the rate, or speed, of mitotic spindle elongation is normal (i.e. indistinguishable from wild type) during anaphase B.
Identifier: FYPO:0005342
Synonyms: normal mitotic spindle elongation rate during anaphase B; normal rate of mitotic spindle elongation during anaphase B during vegetative growth; normal rate of spindle elongation during anaphase B of mitosis; normal rate of spindle elongation during mitotic anaphase B
Parent terms: is a normal rate of mitotic spindle elongation

Genes whose perturbation gives this phenotype (12):
- ase1 (antiparallel microtubule cross-linking factor Ase1): ase1+ (wild_type, Knockdown, microscopy) PMID:30806623
- asp1 (inositol hexakisphosphate kinase/inositol pyrophosphate synthase): asp1-H397A (amino_acid_mutation, Not assayed or wild type, microscopy) PMID:27697865
- cut7 (kinesin-5 family plus-end directed microtubule motor, bimC subfamily Cut7): cut7-24 (amino_acid_mutation, Not assayed or wild type, microscopy) PMID:19686686
- dhc1 (dynein heavy chain, minus-end directed microtubule motor Dhc1): dhc1delta (deletion, microscopy) PMID:19686686
- dis1 (TOG/XMAP215 microtubule plus end tracking polymerase Dis1): dis1delta (deletion, microscopy) PMID:31427431
- klp2 (kinesin-14 family minus-end directed microtubule motor Klp2): klp2delta (deletion, microscopy) PMID:19686686; klp2delta (deletion, microscopy) PMID:30806623
- klp3 (kinesin-like protein Klp3): klp3delta (deletion, microscopy) PMID:19686686
- klp5 (kinesin-8 family plus-end directed microtubule motor Klp5): klp5delta (deletion, microscopy) PMID:19686686; klp5delta (deletion, microscopy) PMID:31427431
- klp6 (kinesin-8 family plus-end directed microtubule motor Klp6): klp6delta (deletion, microscopy) PMID:19686686; klp6delta (deletion, microscopy) PMID:27146110
- pkl1 (kinesin-14 family minus-end directed microtubule motor Pkl1): pkl1delta (deletion, microscopy) PMID:19686686; pkl1delta (deletion, microscopy) PMID:30806623
- skp1 (SCF ubiquitin ligase complex subunit Skp1): skp1-A7 (amino_acid_mutation, Not assayed or wild type, microscopy) PMID:15147872
- tea2 (kinesin family plus-end directed microtubule motor Tea2): tea2delta (deletion, microscopy) PMID:19686686
